regulation of dephosphorylation
Xenopus laevis, Gene Ontology annotations

Any process that modulates the frequency, rate or extent of removal of phosphate groups from a molecule.

Identifier: GO:0035303
Parent terms: is a regulation of metabolic process
Regulates: regulates dephosphorylation
Aspect: biological process
Evidence codes: IEA electronic annotation

Genes annotated directly (1):
- ppp2r3c.L (protein phosphatase 2 regulatory subunit B', gamma L homeolog): acts upstream of or within, IEA
